Gene list: Odontogenic myxoma
Species: Homo sapiens
Database: Enrichr library Rare Diseases AutoRIF Gene Lists
Set type: genes associated with a disease
Resource: https://amp.pharm.mssm.edu/geneshot/

Genes (46):
CPD, CDKN1A, JAK3, MVD, UBC, AMTN, AMBN, NMS, ODAM, FGF8, ARC, MKI67, BAX, TP53, KDR, CRP, SACS, CD34, KIT, NES, MSC, PROM1, GFAP, RB1, KY,
BMP4, CDKN1B, SRI, CDKN2A, MIB1, IGF1R, GNAS, REN, RHO, MARCO, MMP1, BCL2, SHB, CD68, VIP, BCL2L1, MMP2, PIK3CA, STAR, PRKAR1A, IDE
